Organism: Homo sapiens
Source: HumanCyc, ConsensusPathDB

Genes (2):
HSD3B2 HSD3B1

Pathway: progesterone biosynthesis
